HERPUD1
Homo sapiens, miEAA, miRTarBase mature

microRNAs (50):
hsa-miR-6831-5p, hsa-miR-375-3p, hsa-miR-6499-3p, hsa-miR-4451, hsa-miR-4433a-3p, hsa-miR-612, hsa-let-7b-5p, hsa-miR-98-5p, hsa-miR-766-3p, hsa-miR-93-5p, hsa-miR-4537, hsa-miR-203b-3p, hsa-miR-373-3p, hsa-miR-196a-3p, hsa-miR-939-3p, hsa-let-7e-5p, hsa-miR-3927-3p, hsa-let-7g-5p, hsa-miR-6849-3p, hsa-let-7i-5p, hsa-miR-3664-3p, hsa-miR-6720-5p, hsa-miR-377-5p, hsa-miR-508-5p, hsa-miR-1285-3p,
hsa-miR-6512-3p, hsa-let-7a-5p, hsa-miR-759, hsa-let-7d-5p, hsa-miR-4768-3p, hsa-miR-5189-5p, hsa-miR-4680-5p, hsa-miR-7158-3p, hsa-miR-1292-3p, hsa-miR-455-3p, hsa-miR-6860, hsa-miR-661, hsa-miR-3187-5p, hsa-miR-4500, hsa-miR-4458, hsa-miR-510-5p, hsa-miR-335-5p, hsa-let-7c-5p, hsa-miR-6086, hsa-miR-26b-5p, hsa-miR-6516-5p, hsa-miR-4797-5p, hsa-miR-615-3p, hsa-miR-5586-3p, hsa-let-7f-5p
